# microtubule associated complex

Organism: Gallus gallus
Source: Gene Ontology annotations
Aspect: cellular component
Evidence codes: IBA biological aspect of ancestor; IEA electronic annotation

Any multimeric complex connected to a microtubule.

Genes annotated directly (1):
- PAFAH1B1 (platelet activating factor acetylhydrolase 1b regulatory subunit 1): part of, IBA; IEA

Genes annotated directly: part of, IEA (8):
- DCTN3 (dynactin subunit 3)
- FNTA (farnesyltransferase, CAAX box, alpha)
- TTBK1 (tau tubulin kinase 1)
- LOC100858984 (dynein light chain 2, cytoplasmic-like)
- DYNLL2 (dynein light chain LC8-type 2)
- TRIM54 (tripartite motif containing 54)
- SHTN1 (shootin 1)
- FNTB (farnesyltransferase, CAAX box, beta)

Genes annotated directly: part of, IBA (6):
MAP1B, MAP1S, KIF12, DCTN1, KIF4B, MAP1A

Further genes annotated to more specific terms (98):
NME8 WDR60 NDEL1 WDR78 CDCA8 KIF21B LOC107053365 HAUS1 KIF20AL KIF13A DNAL4 LOC101751348 KIFAP3 DYNC2LI1 DNAH5 NDE1 NUDCD3 KIF14 DYNC1I2 DYNC1LI1 DNAH10 TCTEX1D2 CCDC65 KIF18B INCENPL
KIF15 KIF1B LOC776720 DNAH8 KATNB1 A0A8V1AD62 KIF18A A0A8V0ZR02 KIFC2 KIF23 KIF6 DNAI2 CDCA9 KIF7 KATNAL1 INCENP DYNC1LI2 DCTN6 BIRC5 DNAH5L KIF16B WDR63 KIF28P KLC1 DCTN4
DYNLRB1 HAUS3 KIF9 KIF1A CCDC103 DRC1 KIF3C KIF27 LOC121107214 HAUS2 DYL2 KIF13B DYL1 ACTR10 DYNC1H1 DNAH12 KIF21A HAUS6 ACTR10L LOC121107213 DYNC1I1 DNAH3 TCTEX1D1 BORCS5 LOC768589
ACTR1A TCTEX1D4 DYNLRB2 DNAH1 DNAH9 DNAI1 KIF3B TPR DYNC2H1 AURKB WDR34 TCTE3 SNX4 DNAH17 DCTN2 KIF5B DNAH7 KIF3A KLC2 HAUS8 LOC107057197 A0A8V0X8G2 KIF2A

Identifier: GO:0005875
Parent terms: is a protein-containing complex; part of microtubule cytoskeleton
Child terms with annotated genes: dynactin complex (7); kinesin complex (30); katanin complex (3); dynein complex (44); chromosome passenger complex (11); HAUS complex (6)
